Compound: sphingosine
Species: Homo sapiens
Database: DSigDB
Evidence: ChEMBL activity

Targets (1):
- UBE2N (ubiquitin conjugating enzyme E2 N): IC50 6200.0 nM; IC50 6425.0 nM
